microRNA set: GO0051297 centrosome organization
Species: Homo sapiens
Database: miEAA, miRWalk GO mature

microRNAs (41):
hsa-miR-15b-5p, hsa-miR-29c-3p, hsa-miR-1296-5p, hsa-miR-93-5p, hsa-miR-93-3p, hsa-miR-26b-5p, hsa-miR-10a-5p, hsa-miR-18a-5p, hsa-miR-149-5p, hsa-miR-215-5p, hsa-miR-92a-1-5p, hsa-miR-100-5p, hsa-miR-186-5p, hsa-miR-1226-3p, hsa-miR-21-5p, hsa-miR-130b-3p, hsa-miR-124-3p, hsa-let-7b-5p, hsa-miR-192-5p, hsa-miR-196a-5p, hsa-miR-34a-5p, hsa-miR-96-5p, hsa-miR-103a-3p, hsa-miR-16-5p, hsa-miR-20a-5p,
hsa-miR-92a-3p, hsa-miR-214-3p, hsa-miR-1301-3p, hsa-miR-193b-3p, hsa-miR-222-3p, hsa-miR-324-3p, hsa-miR-155-5p, hsa-miR-30a-5p, hsa-miR-877-5p, hsa-miR-874-3p, hsa-miR-30c-5p, hsa-miR-590-3p, hsa-miR-484, hsa-miR-33a-5p, hsa-miR-320a-3p, hsa-miR-877-3p
